Organism: Caenorhabditis elegans
Source: WormEnrichr library GO Biological Process GeneRIF
Set type: genes linked to the term through PubMed papers that mention both

Genes (14):
bec-1 cav-2 cup-5 exoc-7 exoc-8 lgg-1 mrp-4 rab-10 spe-39 tat-1 unc-51 vps-33.1 vps-33.2 vps-41

Gene set: protein targeting to vacuole (GO:0006623)
